positive regulation of axon extension (GO:0045773)
Rattus norvegicus, miEAA, GO Annotations indirect mature

microRNAs (12):
- rno-miR-376b-5p
- rno-miR-181d-3p
- rno-miR-206-3p
- rno-miR-1-3p
- rno-miR-124-3p
- rno-miR-133a-5p
- rno-let-7d-5p
- rno-miR-503-5p
- rno-miR-134-5p
- rno-miR-139-5p
- rno-miR-132-3p
- rno-miR-10b-5p
